hsa-miR-619
Homo sapiens, Harmonizome dataset TargetScan Predicted Conserved microRNA Targets

microRNA 619. microRNAs (miRNAs) are short (20-24 nt) non-coding RNAs that are involved in post-transcriptional regulation of gene expression in multicellular organisms by affecting both the stability and translation of mRNAs. miRNAs are transcribed by RNA polymerase II as part of capped and polyadenylated primary transcripts (pri-miRNAs) that can be either protein-coding or non-coding. The primary transcript is cleaved by the Drosha ribonuclease III enzyme to produce an approximately 70-nt stem-loop precursor miRNA (pre-miRNA), which is further cleaved by the cytoplasmic Dicer ribonuclease to generate the mature miRNA and antisense miRNA star (miRNA*) products. The mature miRNA is incorporated into a RNA-induced silencing complex (RISC), which recognizes target mRNAs through imperfect base pairing with the miRNA and most commonly results in translational inhibition or destabilization of the target mRNA. The RefSeq represents the predicted microRNA stem-loop. [provided by RefSeq, Sep 2009] (NCBI Entrez Gene Database, 693204)

Link: http://www.targetscan.org/cgi-bin/targetscan/vert_70/targetscan.cgi?mirg=hsa-miR-619
Set type: microRNA
Association: target gene-microRNA associations predicted using conserved miRNA seed sequences
Measurement: association by computational motif search

Genes (192):
FOXG1 WDFY3 VWDE OGT MAPK9 HMBOX1 LSMEM2 CALM2 MDGA2 KDELR3 ARNT VPS45 C1orf21 MSI1 CACNB3 ZCCHC2 DENND5B NR3C2 TGFBI TAL1 WBP1L PCBP1 NDRG3 ESRRG BSPRY
PCBP2 TMEM33 MRTFB RBM12 SMARCC1 PCDH9 GLCCI1 TNKS2 EGR3 EDARADD SYT9 CPEB2 SSR2 SAR1B PDE3B UBN2 MTRNR2L1 RUNX1T1 GPBP1 EPB41 SLC35D1 COL4A6 SRSF3 TEF XPNPEP1
MTRNR2L10 METAP1 KLHL18 HCN4 FOXA2 PAPOLA PPP1R15B DORIP1 CD3G PCYOX1L AGFG1 DOCK3 PSME3 GPCPD1 RBM8A SCARA5 DAAM2 KDM7A TMEM185B SH3PXD2A SMARCD1 HSDL2 UBE2W NANOS1 PCGF3
GABRB1 EPC2 MYO1E GARRE1 SPRY3 AP3S1 PTPN14 WIPF2 GABPA SPOPL METTL9 NFKBIZ RASAL2 PDE1B CNR1 AGAP2 TMEM115 ITPK1 LHX8 SPATA6L PRR29 CACNA1D TNRC6C PHETA2 C1orf122
RBM25 HOXA11 MKRN1 TGFBR3 NF2 RAG1 FAM131B REEP3 TGFB3 HSPA12A MARCKS LCOR GAL3ST3 PPM1F FRMPD4 PRRC2C HIP1 RARA C1orf52 PHF20 PEX26 ATXN1L EFNB1 RNF44 DCX
TGFBR1 SOX11 SPOCK1 IGSF3 HRH1 CDC14B TNFAIP2 FOXJ1 SHANK2 MED9 PHIP THRB PHC2 LHFPL4 ACVR2B ZNF507 AQP2 SLC39A13 ZBTB7B LUC7L3 FAM76A RFX5 LRTM2 ZBTB47 PCDH1
GSK3B BRPF3 RIOX2 TRAF7 IKZF2 BCL2 NCOA3 MOCS1 KLF13 ATP1B4 XPO5 SBNO1 ELK1 RNF144A CLCN5 TEAD1 KLHL3 SYT2 FCHSD1 MAPK1IP1L SDK1 SBK1 SLF2 PRKCE ARSA
SMAD3 PIP4K2B L2HGDH ARHGEF12 LIN28A TBC1D22B MID1 NUFIP2 SAMD5 PAPPA SRRM4 BACE1 SLC39A14 UNC119B RIMS4 AAK1 TNNI1
